# STK25

Organism: Homo sapiens
Source: Harmonizome dataset PhosphoSitePlus Substrates of Kinases
Set type: kinase
Association: substrate-kinase associations from low-throughput or high-throughput phosphoproteomics data
Measurement: association by data aggregation

serine/threonine kinase 25. This gene encodes a member of the germinal centre kinase III (GCK III) subfamily of the sterile 20 superfamily of kinases. The encoded enzyme plays a role in serine-threonine liver kinase B1 (LKB1) signaling pathway to regulate neuronal polarization and morphology of the Golgi apparatus. The protein is translocated from the Golgi apparatus to the nucleus in response to chemical anoxia and plays a role in regulation of cell death. A pseudogene associated with this gene is located on chromosome 18. Multiple alternatively spliced transcript variants have been observed for this gene. [provided by RefSeq, Dec 2012] (NCBI Entrez Gene Database, 10494)

Genes (2):
- CCM2 (CCM2 scaffold protein)
- PDCD10 (programmed cell death 10)

Link: http://www.ncbi.nlm.nih.gov/gene/10494
